Organism: Homo sapiens
Source: Harmonizome dataset TargetScan Predicted Nonconserved microRNA Targets
Set type: microRNA
Association: target gene-microRNA associations predicted using nonconserved miRNA seed sequences
Measurement: association by computational motif search

Genes (799):
GAA, CYP4X1, SOWAHC, MDM4, TEK, HYCC1, NRCAM, IL7, SCD5, TASOR, ZNF25, SEMA3A, SESTD1, DIO2, HSP90B1, RASSF8, IMPACT, RBMXL2, C5orf58, SLC16A12, TMSB4Y, DCAF6, FSHB, GTF2IRD2B, TMPRSS11A,
FAM32A, DUOX2, VEZF1, AHI1, TTI2, SNX7, SNAP23, NAF1, PERP, GOLPH3L, MPZL1, ARHGEF28, PPP1R3A, NEUROD6, SMC3, COMMD10, NLRP7, PIRT, GTF2IRD2, MTCH2, SLC30A5, THAP8, SAYSD1, JADE3, SLITRK2,
MAMDC2, ULK2, TNF, EPHA6, UBE2J1, TRNAU1AP, ZNF711, C10orf55, GAN, NANOS1, TGDS, TYW2, CTH, ZNF829, ZNF335, GLT1D1, PSMC1, LOC100129636, MUC4, PRKDC, ACO1, ZNF582, ZNF45, SLC25A15, SCIN,
LARP7, WDR11, IMPG1, LDLR, ZMYND8, PWWP2A, MRPL36, RECQL5, CDK13, GINS1, CALML4, NEK2, ADIPOR2, MBOAT1, NBPF3, CXCL14, ITIH6, ZW10, AFF1, SHC4, NR2F2, PPP2R2A, RAB32, NUBPL, PTF1A,
RASIP1, CYP4A11, VPS11, KCNB1, PARD3, IRAK2, PKP4, ZHX2, ENTPD1, SLC8A1, TPBG, VAPA, SYS1, ZNF700, CERS5, RDH16, RAD51AP1, EREG, STOX1, ALOX15B, ATAD3B, ALG13, MMP13, TSPEAR, FLG2,
DNAJC16, ARHGEF15, ZNF317, PDXDC1, IPO8, USH1C, VAV2, FCRL2, ITGAX, RNASEH1, ZNF331, ZCCHC3, SLC22A2, AMN1, GOLGA7, FAM153B, CEP68, BLOC1S6, PLEKHA1, TENT5C, RANBP9, SLC25A30, ZNF33A, CCR2, ZNF460,
CLVS1, RRM2, KCTD16, METAP1, ZNF365, KIF4B, CACNA2D1, CTNNB1, ITGB3, AICDA, RBPMS2, HCAR1, FBXL5, CYP8B1, WDR17, COX17, DENND4A, NSL1, ZC3H14, FOXK2, ENSA, RFNG, ATF5, FGFR1, HOXA2,
FEZ2, FCRL5, ADORA2A, MYO5A, PTCH1, TTC33, ASTN2, PTGR3, PALM2AKAP2, CCDC68, BTLA, DDAH2, FUT1, GARIN1A, SYNPO2L, PATZ1, CHMP4C, ATG9A, ZNF418, EIF2A, GALP, LRRN2, TDRP, PTPA, HEY2,
KCTD3, TRIM9, LACTB, NCAPG, ZC3HAV1, RCAN1, MIGA1, MYOCD, LOC389831, PIP4P2, SPATA2L, SKP1, KIF4A, NOLC1, TNRC6A, KLHL15, CLEC2D, ZFP30, CNR2, PIK3R1, FMO2, C2CD2L, STK38, ATAD3A, SBNO1,
MRPL12, WDR37, LINC02909, CCDC69, ANKRD50, DNALI1, FRMD6, IL1A, GLRX3, LAMC2, FBXO48, KMT2A, USB1, TUBE1, EPB41, SCML2, SUV39H2, DIPK2A, INHBE, MAPDA, DUSP16, TMEM108, PPARGC1A, VIPAS39, UCP3,
TMEM44, ZMYM4, NUP133, KIF1A, SUSD5, REEP5, ERV3-1, C2orf72, CIMAP2, PARD3B, FAM185A, RUNDC3B, RXFP3, GLP1R, VTA1, NBEA, FAM180B, CCDC142, TGFBR1, TMEM116, PARP16, GLYCTK, S1PR3, MYO1B, TUFT1,
NEMF, PLPP6, ABHD12, TTC1, B3GNT3, GJB7, TRIM72, BTN3A3, AIFM2, MYPN, ZER1, COL19A1, DENND5B, SLC38A4, BST1, MRAP2, FAM3B, FBXO6, E2F3, NLK, PLOD1, TSPAN11, PLAAT1, PHF3, RIF1,
C19orf12, MGAT2, RGS3, TMPPE, SLA, PRH2, CNTLN, MTUS2, ZNF707, MPIG6B, KCNK5, NEK8, ARHGAP24, ITGAV, ZNF625, ARNT, SLC30A6, XKR8, SCRN3, ERO1A, UBXN1, PTPRN2, CACNA1D, RIOK2, OLIG2,
KLHL41, CEACAM1, HEG1, RPL17-C18orf32, ZNF518B, MYB, SLC48A1, RBIS, PLA2G2D, LRRC61, ALPK1, LIMD1, EIF5, NT5C2, ZNF568, MASP1, CYP51A1, ACTR1B, FDX2, ITPRIPL2, GAREM2, SMC2, POLDIP3, CLEC2A, SLC6A20,
IRF8, KATNBL1, SMUG1, CLDND1, NEMP1, GEMIN7, XYLT2, TRIT1, TDG, ZSWIM6, C18orf32, LIN52, SPMIP4, OBI1, PLS3, SAE1, SLC6A12, IST1, PDP1, CBY1, SLC41A1, ZFYVE9, GOSR1, B3GALT6, SRSF2,
C6orf15, DEDD, IFIT5, RPL36A, FAM111A, XPNPEP3, GPR107, SIRT5, VTI1A, PPFIA3, POU2AF1, ATAD2B, OTULINL, SLC25A44, ANKRD33B, DUSP10, SLC12A5, CEP20, KCTD21, TMBIM4, OGFOD2, ALMS1, ZNF182, PSAPL1, COXFA4L3,
CD164, DAB2, PPP2CB, FREM2, RNF146, ACER2, IFI16, ZMYM2, ETS2, PCSK1, HNRNPH3, ARRB2, PURA, CCDC170, DHX36, ZNF526, KDM5B, INPP5B, MANBAL, TSHZ2, CD226, ITPKC, GRAP, PDK4, PIPOX,
SUN2, IFT46, GPC4, C1QTNF8, SYP, TACR1, ST6GAL1, TP53INP2, FKTN, SMARCD2, AKR1D1, CELF1, TNFRSF17, C1orf198, TEX2, WDR1, IPO5, CYSLTR2, KAZN, CBX2, NSFL1C, NCOR1, CD36, TMED7, DRD2,
SAXO2, RPL28, NTN5, LSS, LIFR, PLPBP, B3GNT6, EIF2AK3, RETREG3, ZFR2, PARP11, OSBP2, SRSF3, RAB3C, ZNF865, ATP4B, SLC4A8, TRAPPC2, TK2, ZNF611, ADAMTS5, ARIH2, RPL7L1, WIPI1, DKK3,
KIAA0319, PLPP1, TRIM68, ANKRD6, ASCC1, ABCB9, TDRD6, SCN2B, MAMLD1, MRPL10, KRCC1, DDN, ACADSB, CHURC1, NEIL1, POGLUT3, SRI, CTXN1, TRPM3, RNF141, ZNF226, ZNF84, RAB11A, HEATR3, CLDN14,
BANF1, MUC6, STAT4, CERT1, NELL2, DOCK8, CCDC25, PRKAR2B, NKX2-2, GALNT1, NIFK, SLC17A8, VMP1, TBC1D13, GNA12, ARAF, ARHGAP20, METTL14, DDX3Y, SMLR1, THRB, LEPROT, CLCN6, PPM1E, FANCD2,
PAFAH2, LMTK2, TARS1, PDCD4, ELOB, DRAM1, TAMALIN, DIRAS2, XKRX, HDAC8, ZNF490, MTO1, DDI1, CCNJ, XXYLT1, ADH6, FAM133B, SLC20A1, SDR16C5, JMY, RACGAP1, APH1B, TLK1, CBL, MGAT3,
SBF1, WDR36, MEGF9, PDE7A, SLC35B4, CAMLG, NUFIP1, LINC02915, PDE4A, SUCLG2, KCND1, RINL, NDUFAF4, GBE1, ZNF454, LRRC38, SOWAHD, PEX7, PITPNB, PRSS35, TCFL5, ACTRT3, CDK14, PTK2B, HNRNPA3,
GARIN6, TRPC6, APOLD1, TRIL, SLC45A3, ALDH1B1, AOC3, INCENP, VXN, SLC49A4, ACKR3, ZNF250, DUSP12, SUN3, EVI2B, PSTPIP2, LRRC58, R3HDML, ZDHHC2, ZNF577, KLHL12, SAMHD1, MYCT1, CCDC88C, POF1B,
TGM4, GLUD1, DEPP1, KIF7, C1orf162, HTRA1, PHLDB1, ACSL5, GRK4, ST6GALNAC6, ST6GALNAC2, ZNF28, P2RY6, KCP, COL1A1, SLC25A13, ARL13B, KLHL11, HCP5, INHBA, MSRB2, ZMYM3, DKC1, CCDC34, KRT79,
CCDC184, STAT6, ACBD3, DCHS2, ZNF564, FAM135B, TMT1A, PPFIA2, CYP2A6, GABRA3, ZNF805, COA5, TOMM70, SLC5A10, PROSER2, SERPINE1, SLC2A13, SLC6A2, BTN3A1, MIMS1, ZMAT1, RNF145, ZNF732, UBE3B, MCM10,
RTKN2, APOL2, APOL1, METTL2A, ILDR1, MED31, TMX3, IL34, GOSR2, MID2, RITA1, AZIN1, VAMP4, APOBEC3C, SLC39A7, PROP1, NPR3, NCLN, ARHGAP10, GRK6, OTUD7B, SMIM43, POPDC3, ABT1, RP1L1,
SLC20A2, HMGB3, TMOD1, CD86, PRDM4, RNF135, FAIM2, ZKSCAN1, SPTA1, CREB1, GCSAM, FAM76A, RERGL, ZFX, AKAP11, CRP, PFKFB3, RFFL, EXOSC3, ZSCAN26, TTLL12, KLHL21, SAMD7, IBA57, SYNCRIP,
PGBD4, SULT1A4, PLAGL1, HDGF, DUSP19, AFF4, PGP, KRT20, DTX4, IP6K2, ZNF639, NETO2, RAB12, CYP3A4, USP24, DLX6, COBL, ZDHHC22, HMCES, GLCE, MAML3, PIGR, EGF, SULT1A3, ID4,
IFRD1, ACTRT2, SAP30L, FAM111B, PKDREJ, CNOT7, SPTLC3, MBD1, ADAM15, PLA2G12B, NCAPH, DZIP3, THUMPD3, SLC7A6OS, LNPK, ZNF385C, NET1, MBD6, ADAMTS19, CSRP3, SPOCK1, RSU1, LOC554223, ZNF596, MAP1LC3B,
HEXIM1, KIF1C, LOXL2, DDX5, ITCH, C14orf180, PLPP5, PCNP, RAD54L, CALB1, REXO1L1P, ESPNL, ARHGEF10L, KREMEN1, ARSD, SH3TC2, KATNAL2, PSMD11, MESD, MARCHF9, PRR18, SAMD12, ARPC3, ABHD10, FAM3C,
EVA1A, ERMAP, HECTD1, MTMR12, ERN2, MAP7D3, PRICKLE2, HES1, GRIN2B, KCNT2, CALCR, DAOA, RPS29, LRRC47, LDHAL6A, HCN3, FHIP2B, FRMD4A, TMEM179B, PPFIA1, POGK, POU2F1, B3GALT2, OLIG3

Gene set: hsa-miR-150
Link: http://www.targetscan.org/cgi-bin/targetscan/vert_70/targetscan.cgi?mirg=hsa-miR-150
